Set: rbak
Organism: Homo sapiens
Source: Harmonizome dataset GeneRIF Biological Term Annotations
Set type: biological term
Association: gene-biological term associations from literature-supported statements describing functions of genes
Measurement: association by literature curation
RB-associated KRAB zinc finger. This gene encodes a nuclear protein which interacts with the tumor suppressor retinoblastoma 1. The two interacting proteins are thought to act as a transcriptional repressor for promoters which are activated by the E2F1 transcription factor. This protein contains a Kruppel-associated box (KRAB), which is a transcriptional repressor motif. Read-through transcripts that include exons from the downstream gene LOC389458 are expressed from this locus. [provided by RefSeq, Mar 2011] (NCBI Entrez Gene Database, 57786)

Genes (3):
GNA12, PMS2, RBAK
